regulation of centromeric sister chromatid cohesion
Mus musculus, Gene Ontology annotations

Any process that modulates the frequency, rate or extent of sister chromatid cohesion in the centromeric region of a chromosome.

Identifier: GO:0070602
Synonyms: regulation of sister chromatid cohesion at centromere
Parent terms: is a regulation of sister chromatid cohesion
Regulates: regulates centromeric sister chromatid cohesion
Child terms with annotated genes: regulation of maintenance of meiotic sister chromatid cohesion, centromeric (1); regulation of maintenance of mitotic sister chromatid cohesion, centromeric (2)
Aspect: biological process
Evidence codes: IBA biological aspect of ancestor; IEA electronic annotation; IMP mutant phenotype; ISO sequence orthology

Genes annotated directly (2):
- Ctnnb1 (catenin beta 1): involved in, IMP PMID:20300119; IEA; ISO
- Axin2 (axin 2): involved in, IMP PMID:20300119; IBA; ISO

Further genes annotated to more specific terms (3):
Bub1, Sgo2a, Naa10
